Fibroblast Skin Human
Homo sapiens, Enrichr library CellMarker 2024

Set type: marker genes of a cell type
Resource: http://bio-bigdata.hrbmu.edu.cn/CellMarker/

Genes (36):
APOD, APOE, CCL19, CCL2, CD36, CEL, CFB, CFD, COL18A1, COL1A1, COL1A2, COL6A2, COL6A5, CXCL12, CXCL14, DCN, DPP4, FBLN1, FN1, KRT14, LUM, LYVE1, MMP2, MXRA8, PAX1,
PCOLCE, PDGFRA, PLA2G2A, PLPP3, SDC2, SERPINH1, SMN1, THY1, TNC, TRIL, VIM
